Organism: Danio rerio
Source: Alliance of Genome Resources disease annotations
Evidence codes: IEA electronic annotation

Associated genes (32):
- cfap410 (cilia and flagella associated protein 410): implicated via orthology, IEA based on CFAP410 (Hsa)
- stx3a (syntaxin 3a): implicated via orthology, IEA based on STX3 (Hsa)
- inhbab (inhibin subunit beta Ab): marker via orthology, IEA based on Inhba (Rno)
- prph2a (peripherin 2a (retinal degeneration, slow)): implicated via orthology, IEA based on PRPH2 (Hsa)
- tub (TUB bipartite transcription factor): implicated via orthology, IEA based on TUB (Hsa)
- rdh12 (retinol dehydrogenase 12): implicated via orthology, IEA based on RDH11 (Hsa)
- vdra (vitamin D receptor a): marker via orthology, IEA based on Vdr (Rno)
- prps1b (phosphoribosyl pyrophosphate synthetase 1B): implicated via orthology, IEA based on PRS4 (Sce)
- lck (LCK proto-oncogene, Src family tyrosine kinase): marker via orthology, IEA based on Lck (Rno)
- inhbaa (inhibin subunit beta Aa): marker via orthology, IEA based on Inhba (Rno)
- phlda1 (pleckstrin homology-like domain, family A, member 1): marker via orthology, IEA based on Phlda1 (Rno)
- card9 (caspase recruitment domain family, member 9): marker via orthology, IEA based on Card9 (Rno)
- si:dkey-10h3.1 (si:dkey-10h3.1): marker via orthology, IEA based on Fcgr1a (Rno)
- prph2b (peripherin 2b (retinal degeneration, slow)): implicated via orthology, IEA based on PRPH2 (Hsa)
- bard1 (BRCA1 associated RING domain 1): marker via orthology, IEA based on Bard1 (Rno)
- vdrb (vitamin D receptor b): marker via orthology, IEA based on Vdr (Rno)
- kcnh8 (potassium voltage-gated channel subfamily H member 8): marker via orthology, IEA based on Kcnh8 (Rno)
- cdkn1a (cyclin dependent kinase inhibitor 1A): marker via orthology, IEA based on Cdkn1a (Rno)
- itm2ba (integral membrane protein 2Ba): implicated via orthology, IEA based on ITM2B (Hsa)
- alpk1 (alpha kinase 1): implicated via orthology, IEA based on ALPK1 (Hsa)
- rbp4 (retinol binding protein 4, plasma): implicated via orthology, IEA based on RBP4 (Hsa)
- stx3b (syntaxin 3b): implicated via orthology, IEA based on STX3 (Hsa)
- abca4a (ATP binding cassette subfamily A member 4a): implicated via orthology, IEA based on ABCA4 (Hsa)
- sh3rf1 (SH3 domain containing ring finger 1): marker via orthology, IEA based on Sh3rf1 (Rno)
- itm2bb (integral membrane protein 2Bb): implicated via orthology, IEA based on ITM2B (Hsa)
- ptprc (protein tyrosine phosphatase receptor type C): marker via orthology, IEA based on Ptprc (Rno)
- abca4b (ATP binding cassette subfamily A member 4b): implicated via orthology, IEA based on ABCA4 (Hsa)
- tbx5a (T-box transcription factor 5a): marker via orthology, IEA based on Tbx5 (Rno)
- prps1a (phosphoribosyl pyrophosphate synthetase 1A): implicated via orthology, IEA based on PRS4 (Sce)
- rcbtb1 (regulator of chromosome condensation (RCC1) and BTB (POZ) domain containing protein 1): implicated via orthology, IEA based on RCBTB1 (Hsa)
- ppp2r3c (protein phosphatase 2, regulatory subunit B'', gamma): implicated via orthology, IEA based on PPP2R3C (Hsa)
- crhb (corticotropin releasing hormone b): marker via orthology, IEA based on Crh (Rno)

Further genes annotated to more specific terms (226):
abhd12, adam9a, adam9b, adgrv1, agbl5, agtpbp1, ahr1a, ahr1b, aifm1, aipl1, alms1, arhgef18a, arhgef18b, arl2bp, arl3a, arl3b, arl6, arsg, atxn7, bbs2, bcan, best1, ca4a, ca4b, cacna1fa,
cacna1fb, cacna2d4a, cacna2d4b, cat, cc2d2a, ccdc66, cdh23, cdhr1a, cerkl, cfap20, cfap418, cib2, clcc1, cln3, clrn1, cnga1a, cnga1b, cngb1a, crb1, crb2a, crb2b, crx, cryba1a, ctnna1, cwc27,
dact2, dhdds, dhx38, dram2b, edn1, epg5, espn, exorh, exosc2, eys, fam161a, fdxr, fgfr2, flvcr1, fscn2a, fscn2b, fsd1l, gnat2, grin2ba, grin2bb, guca1aa, guca1ab.1, guca1b, gucy2d, gucy2f,
hars, hgfa, hgfb, hgsnat, hk1, hkdc1, htra1a, htra1b, idh3a, idh3b, idh3g, ift140, ift172, ift27, impdh1a, impdh1b, impg1b, impg2a, impg2b, iqcb1, kif3b, kiz, kl, klc1b, klc4,
klhl7, lrata, lratb.1, lratb.2, m17, mak, mapkapk3, med12, mertka, mfrp, mfsd8, mt-atp6, myo7aa, myo7ab, nek2, ngfa, ngfb, nphp4, nr2e3, nrl, ofd1, opn4a, opn4b, opn4xa, opn4xb,
otx5, pcare1, pcare2, pcdh15a, pcdh15b, pcyt1aa, pcyt1ab, pde6a, pde6b, pde6c, pde6gb, pdzd7a, pdzd7b, pigt, pitpnm3, plrdgb, pnpla6, pnpla7b, poc1b, poc5, pomgnt1, prom1a, prom1b, prpf3, prpf31,
prpf4, prpf6, prpf8, ptena, ptenb, rab28, rbp3, rdh5, reep6, rgra, rgrb, rho, rhol, rims2a, rims2b, rlbp1a, rlbp1b, rom1a, rom1b, rp1l1a, rp1l1b, rp2, rp9, rpe65a, rpe65b,
rpe65c, rpgra, rpgrb, rpgrip1, rpgrip1l, rx1, rx2, saga, sagb, saxo6, sema4ab, serpinf1, si:ch211-1e14.1, si:dkey-192p21.6, si:dkeyp-27e10.3, slc4a7, slc6a6a, slc6a6b, slc7a14a, slc7a14b, snrnp200, sod1, spata7, tbc1d32, tfam,
tlcd3ba, tlcd3bb, tmem216, tmem67, toporsa, toporsb, trnt1, ttc8, ttll5, tulp1a, tulp1b, unc119a1, unc119a2, unc119c, ush1c, ush1ga, ush1gb, ush2a, vegfaa, vegfab, vwa8, wdr19, whrna, whrnb, znf408,
znf513a

Disease: fundus dystrophy
A group of disorders involving predominantly the posterior portion of the ocular fundus, due to degeneration in the sensory layer of the RETINA; RETINAL PIGMENT EPITHELIUM; BRUCH MEMBRANE; CHOROID; or a combination of these tissues.
Identifier: DOID:8501
Synonyms: retinal dystrophies; Retinal Dystrophy
Parent terms: is a eye disease; is a retinal degeneration
Child terms with annotated genes: cone-rod dystrophy (42); Bothnia retinal dystrophy (2); Boucher-Neuhauser syndrome (2); retinitis pigmentosa (207); fundus albipunctatus (9); dystrophies primarily involving the retinal pigment epithelium (7); hereditary retinal dystrophy (1); Retinal Dystrophy, Early Onset Severe (2)
